GO term: positive regulation of circadian rhythm
Species: Danio rerio
Database: Gene Ontology annotations
Description: Any process that activates or increases the frequency, rate or extent of a circadian rhythm behavior.
Identifier: GO:0042753
Synonyms: up regulation of circadian rhythm; up-regulation of circadian rhythm; upregulation of circadian rhythm
Parent terms: is a regulation of circadian rhythm; is a positive regulation of biological process
Regulates: positively regulates circadian rhythm
Child terms with annotated genes: positive regulation of circadian sleep/wake cycle, sleep (1)
Aspect: biological process
Evidence codes: IDA direct assay; IMP mutant phenotype

Genes annotated directly (2):
- per2 (period circadian clock 2): acts upstream of or within, IMP PMID:25544291
- ezh2 (enhancer of zeste 2 polycomb repressive complex 2 subunit): involved in, IDA PMID:29447387; IMP PMID:29447387

Further genes annotated to more specific terms (1):
- npy (neuropeptide Y)
